Organism: Mus musculus
Source: Mouse Genome Informatics, Mammalian Phenotype annotations of single-gene genotypes

Genes whose perturbation gives this phenotype (6):
- Arhgef1 (Rho guanine nucleotide exchange factor 1): Arhgef1<tm1a(EUCOMM)Wtsi>/Arhgef1<tm1a(EUCOMM)Wtsi>
- Asb2 (ankyrin repeat and SOCS box-containing 2): Asb2<tm2b(KOMP)Wtsi>/Asb2<+>
- Bach2 (BTB and CNC homology, basic leucine zipper transcription factor 2): Bach2<tm1b(EUCOMM)Wtsi>/Bach2<tm1b(EUCOMM)Wtsi>
- Cog6 (component of oligomeric golgi complex 6): Cog6<tm1a(EUCOMM)Wtsi>/Cog6<tm1a(EUCOMM)Wtsi>
- Spink6 (serine peptidase inhibitor, Kazal type 6): Spink6<em1(IMPC)Ccpcz>/Spink6<em1(IMPC)Ccpcz>
- Ube3c (ubiquitin protein ligase E3C): Ube3c<tm1b(EUCOMM)Hmgu>/Ube3c<tm1b(EUCOMM)Hmgu>

Phenotype: decreased Ly6C-positive immature NK cell number
reduction in the number of immature NK cells expressing the memory marker Ly6C
Identifier: MP:0013669
Synonyms: decreased Ly6C-positive immature natural killer cell number; reduced Ly6C-positive immature NK cell number
Parent terms: is a decreased immature NK cell number; is a abnormal Ly6C-positive immature NK cell number
